Relations of Homo sapiens PRKACA in curated interaction databases, through Pathway Commons

PRKACA interacts with AANAT (HPRD) [PMID 11336675]; AARSD1 (BioGRID) [PMID 22863883]; AASDHPPT (IntAct/BioGRID) [PMID 32707033]; ABCA1 (HPRD) [PMID 12196520]; ABCE1 (BioGRID) [PMID 25659154]; ACLY (HPRD) [PMID 10653665]; ADCY5 (HPRD) [PMID 7759492]; ADD1 (HPRD) [PMID 8810272]; ADD2 (HPRD) [PMID 9679146]; AGR2 (BioGRID) [PMID 30575818]; AHCY (IntAct) [PMID 28877994]; AICDA (IntAct/DIP/BioGRID) [PMID 16251902, 16387847]; AIFM2 (BioGRID) [PMID 33957083]; AK2 (IntAct) [PMID 32814053]; AKAP1 (IntAct/BioGRID) [PMID 23455922, 24981860, 26496610, 32707033, 32877691, 33957083 and 2 more]; AKAP11 (IntAct/BioGRID) [PMID 23455922, 32707033, 33957083, 35271311]; AKAP12 (BioGRID) [PMID 35271311]; AKAP13 (IntAct/BioGRID) [PMID 15383279, 32203420, 33957083, 35271311]; AKAP14 (IntAct/BioGRID/HPRD) [PMID 12475942, 26186194, 28514442, 33961781]; AKAP3 (HPRD) [PMID 11696326]; AKAP5 (IntAct/BioGRID) [PMID 23455922, 26496610, 32707033, 33957083, 35271311]; AKAP7 (IntAct/BioGRID) [PMID 23455922, 32707033, 33961781, 35271311]; AKAP8 (BioGRID) [PMID 35271311]; AKAP9 (IntAct/BioGRID) [PMID 23455922, 29162697, 32707033, 33957083, 35271311, 35831314]; AKIP1 (BIND/IntAct/BioGRID/HPRD) [PMID 15630084, 18178962].
PRKACA interacts with AKR1B1 (BioGRID) [PMID 35831314]; AKT1 (IntAct) [PMID 32814053]; ALOX5 (IntAct) [PMID 24860872]; ANXA7 (BioGRID) [PMID 11278415]; APBB2 (IntAct) [PMID 32814053]; APC (HPRD) [PMID 11050185]; APOBEC3G (IntAct/DIP/BioGRID) [PMID 18836454]; APP (IntAct) [PMID 32814053]; ARFGEF3 (BioGRID) [PMID 28555617]; ARHGAP36 (IntAct/BioGRID) [PMID 32203420]; ARL13B (BioGRID) [PMID 33957083]; ARPC1A (BioGRID) [PMID 22863883]; ARPC2 (BioGRID) [PMID 22863883]; ARPC3 (BioGRID) [PMID 22863883]; ARPC5 (BioGRID) [PMID 22863883]; ARPC5L (BioGRID) [PMID 22863883]; ASIC1 (BioGRID/HPRD) [PMID 12578970]; ASIC3 (BioGRID) [PMID 12578970]; ATF1 (HPRD) [PMID 9016641]; ATP2B1 (HPRD) [PMID 2548572]; ATXN1 (IntAct) [PMID 32814053]; ATXN3 (IntAct) [PMID 32814053]; AURKA (HPRD) [PMID 11039908]; AVPI1 (IntAct/BioGRID) [PMID 32296183]; B2M (IntAct) [PMID 28169297].
PRKACA interacts with BAD (IntAct/BioGRID/HPRD) [PMID 11500364, 12931191, 19667065, 31980649]; BAG2 (IntAct) [PMID 35167623]; BAIAP2 (BioGRID) [PMID 33957083]; BAP1 (BioGRID) [PMID 35446349]; BASP1 (BioGRID) [PMID 33957083]; BCL2 (HPRD) [PMID 11158204]; BCL2L11 (IntAct) [PMID 21151042]; BDNF (IntAct) [PMID 32814053]; BIRC3 (BioGRID) [PMID 30948266]; BRAF (HPRD) [PMID 11510412]; BTRC (IntAct/BioGRID) [PMID 19615732]; C2orf88 (IntAct/BioGRID) [PMID 23455922]; CACNA1C (HPRD) [PMID 8612821]; CACNB2 (HPRD) [PMID 10441130]; CACNG2 (HPRD) [PMID 11805122]; CAD (HPRD) [PMID 11986331]; CALCOCO2 (BioGRID) [PMID 33545068]; CALD1 (BioGRID) [PMID 2050683]; CALR (BioGRID) [PMID 22863883]; CALU (BioGRID) [PMID 22863883]; CAMKK2 (BioGRID) [PMID 10187789]; CAPZB (BioGRID) [PMID 35271311]; CAV1 (BioGRID) [PMID 11546661]; CBL (BioGRID) [PMID 36470425]; CBS (IntAct) [PMID 32814053].
PRKACA interacts with CBX1 (IntAct) [PMID 21888893]; CBX3 (IntAct) [PMID 21888893]; CC2D1A (BioGRID) [PMID 33957083]; CCDC8 (BioGRID) [PMID 33957083]; CCDC88A (IntAct/BioGRID) [PMID 20936779]; CCND1 (HPRD) [PMID 8058338]; CCT6A (IntAct) [PMID 32814053]; CDC37 (BioGRID) [PMID 16611982, 33957083]; CDC42 (BioGRID) [PMID 31871319]; CDCA3 (BioGRID) [PMID 33957083]; CDH1 (IntAct) [PMID 32814053]; CDK16 (HPRD) [PMID 12154078]; CDK17 (BioGRID) [PMID 33957083]; CDK18 (BioGRID) [PMID 33957083]; CDK5RAP2 (IntAct/BioGRID) [PMID 23455922, 29162697, 32707033, 35271311, 35709258]; CDKN1A (BioGRID) [PMID 11463845]; CEP128 (IntAct/BioGRID) [PMID 26638075]; CEP63 (IntAct) [PMID 35709258]; CEP89 (BioGRID) [PMID 33957083]; CETN1 (HPRD) [PMID 11279195]; CFTR (IntAct/BioGRID/HPRD) [PMID 1377674, 17272822, 36012204]; CIITA (HPRD) [PMID 11416140]; CKAP2 (BioGRID) [PMID 33957083]; CLCC1 (BioGRID) [PMID 33957083]; CLDN3 (HPRD) [PMID 15905176].
PRKACA interacts with CLPP (BioGRID) [PMID 32628020]; CLTC (IntAct/BioGRID) [PMID 20936779]; CNTRL (IntAct/BioGRID) [PMID 26638075]; COLGALT1 (BioGRID) [PMID 35831314]; CPNE8 (BioGRID) [PMID 33957083]; CREB1 (IntAct/BioGRID) [PMID 11500364, 12805224, 37501933]; CREM (HPRD) [PMID 8404858]; CRK (IntAct/BioGRID) [PMID 25814554]; CRYBG3 (BioGRID) [PMID 33957083, 35271311]; CSK (HPRD) [PMID 11181701]; CSNK1D (IntAct) [PMID 32814053]; CSNK1E (BioGRID) [PMID 33957083]; CTTN (IntAct) [PMID 28877994]; CUL3 (IntAct/BioGRID) [PMID 21145461, 35831314]; CUL5 (HPRD) [PMID 10898738]; CYP3A4 (BioGRID) [PMID 22101235]; DACT1 (BioGRID) [PMID 21262972]; DCAF7 (IntAct/BioGRID) [PMID 23455922]; DDRGK1 (BioGRID) [PMID 33957083]; DEPDC1B (BioGRID) [PMID 33957083]; DEPTOR (BioGRID) [PMID 35216969]; DIAPH3 (BioGRID) [PMID 33957083]; DMTN (HPRD) [PMID 7615546]; DNAJA3 (BioGRID) [PMID 26344197]; DNAJB6 (BioGRID) [PMID 35271311].
PRKACA interacts with DNAJC5 (HPRD) [PMID 11604405]; DOCK1 (BioGRID) [PMID 25468898]; DPYSL4 (IntAct) [PMID 32814053]; DRD1 (BioGRID) [PMID 7609904]; DSP (HPRD) [PMID 7525582]; DST (IntAct) [PMID 26496610]; DYNLL1 (IntAct/BioGRID) [PMID 23455922, 35271311]; DYNLL2 (BioGRID) [PMID 35271311]; DYRK1A (IntAct/BioGRID) [PMID 23455922, 30773093]; DYRK1B (IntAct/BioGRID) [PMID 23602568, 32707033]; EEF2K (HPRD) [PMID 11500364]; EGFR (BioGRID/HPRD) [PMID 9050991, 12589790]; ELAVL4 (IntAct) [PMID 32814053]; EPHA2 (BioGRID) [PMID 33957083]; ERBB3 (BioGRID) [PMID 15914029]; ESPL1 (BioGRID) [PMID 33957083]; ESR1 (IntAct/BioGRID/HPRD) [PMID 9891036, 31527615]; ETS2 (IntAct) [PMID 32814053]; ETV1 (HPRD) [PMID 12569367]; EXD2 (BioGRID) [PMID 32877691]; FAM131B (BioGRID) [PMID 33957083]; FAM83B (BioGRID) [PMID 33957083]; FBF1 (IntAct/BioGRID) [PMID 26638075]; FBXO32 (BioGRID) [PMID 33462405]; FBXW11 (BioGRID) [PMID 23555304].
PRKACA interacts with FERMT2 (BioGRID) [PMID 33957083]; FGF2 (BioGRID) [PMID 26056081]; FGFR1 (IntAct/BioGRID) [PMID 35384245]; FGG (BioGRID) [PMID 24981860]; FIS1 (BioGRID) [PMID 32877691]; FKBP5 (BioGRID) [PMID 33957083]; FKBP8 (BioGRID) [PMID 32877691, 33957083]; FOS (HPRD) [PMID 8248197]; FOXO1 (BioGRID) [PMID 21177856]; FTSJ1 (BioGRID) [PMID 33957083]; FXYD1 (HPRD) [PMID 14597563]; GABRB3 (BioGRID) [PMID 12595241]; GABRR1 (HPRD) [PMID 12175859]; GAD1 (BioGRID) [PMID 15147202]; GAD2 (BioGRID) [PMID 15147202]; GAPDH (IntAct/BioGRID) [PMID 32814053, 35831314]; GFAP (HPRD) [PMID 2155236]; GJA5 (HPRD) [PMID 10728420]; GJB1 (HPRD) [PMID 8390988]; GLI1 (BioGRID) [PMID 16293631]; GLO1 (BioGRID) [PMID 16606616]; GMFB (HPRD) [PMID 9030586]; GNA13 (BioGRID/HPRD) [PMID 11696326, 12399457]; GNMT (HPRD) [PMID 12697024]; GP1BB (HPRD) [PMID 2504723].
PRKACA interacts with GPKOW (IntAct) [PMID 21880142]; GPR161 (IntAct/BioGRID) [PMID 23455922, 28514442, 32707033, 33961781]; GRAMD1A (BioGRID) [PMID 33957083]; GRIA1 (IntAct/HPRD) [PMID 8663994]; GRIA4 (IntAct/HPRD) [PMID 10366608]; GRK2 (HPRD) [PMID 11278469]; GSK3A (BioGRID/HPRD) [PMID 11035810, 35271311]; GSK3B (IntAct/BioGRID/HPRD) [PMID 11035810, 12147701, 23602568, 29568061]; GTSE1 (IntAct/BioGRID) [PMID 26496610]; GUSB (HPRD) [PMID 2833520]; GYS1 (HPRD) [PMID 2117608]; HAND1 (BioGRID/HPRD) [PMID 14636580]; HAND2 (BioGRID/HPRD) [PMID 14636580]; HDAC1 (BioGRID) [PMID 11327722, 12082111]; HDAC8 (BioGRID/HPRD) [PMID 12082111, 14701748]; HIF1A (BioGRID) [PMID 27245613]; HK1 (BioGRID) [PMID 35271311]; HMGCR (HPRD) [PMID 2369897]; HMGN1 (HPRD) [PMID 11438671]; HMGN2 (HPRD) [PMID 11438671]; HMMR (BioGRID) [PMID 33957083]; HNF4A (BioGRID) [PMID 11811951]; HNRNPD (HPRD) [PMID 12819195]; HNRNPL (BioGRID) [PMID 35831314]; HNRNPM (BioGRID) [PMID 35831314].
PRKACA interacts with HSP90AA1 (IntAct/BioGRID) [PMID 23455922, 31189917, 32814053]; HSP90AB1 (IntAct/BioGRID) [PMID 23455922]; HSPA4 (BioGRID) [PMID 31189917]; HSPA8 (BioGRID) [PMID 35831314]; HSPA9 (BioGRID) [PMID 35831314]; HSPD1 (BioGRID/HPRD) [PMID 9724719, 35831314]; HTT (IntAct) [PMID 32814053]; IDH1 (IntAct) [PMID 32814053]; IFI16 (BioGRID) [PMID 31665637]; IFNAR1 (HPRD) [PMID 9029147]; IGF2R (BioGRID) [PMID 33957083]; IQGAP1 (BioGRID/HPRD) [PMID 12938160]; IRF2 (BioGRID) [PMID 9213219]; ITCH (BioGRID) [PMID 17437719]; ITGA2B (BioGRID) [PMID 1650365]; ITGA4 (HPRD) [PMID 11533025]; ITGAV (IntAct) [PMID 32814053]; ITPKA (HPRD) [PMID 9374536]; ITPKB (HPRD) [PMID 9374536]; ITPR1 (BioGRID/HPRD) [PMID 8132598, 33957083]; ITPR2 (BioGRID/HPRD) [PMID 11694504, 33957083]; ITPR3 (BioGRID) [PMID 33957083]; JPH1 (BioGRID) [PMID 33957083]; KCNH2 (HPRD) [PMID 11953308]; KCNJ12 (HPRD) [PMID 11181181].
PRKACA interacts with KCNQ1 (BioGRID) [PMID 11799244]; KDELR1 (BioGRID) [PMID 14517323]; KEL (IntAct) [PMID 32814053]; KLF1 (HPRD) [PMID 9722526]; KLHL3 (BioGRID) [PMID 26435498]; LCK (HPRD) [PMID 8506364]; LCP1 (HPRD) [PMID 10446213]; LIMK1 (IntAct) [PMID 19424295]; LIPE (HPRD) [PMID 9417067]; LLGL1 (BioGRID) [PMID 33957083]; LMNA (BioGRID) [PMID 32344865]; LRP1 (HPRD) [PMID 11158305]; LRRK2 (IntAct) [PMID 24351927, 24464040]; LSR (BioGRID) [PMID 33957083]; MACIR (BioGRID) [PMID 33957083]; MAP1LC3B (BioGRID) [PMID 33545068]; MAP2 (BioGRID/HPRD) [PMID 11029056, 33957083, 33961781]; MAP3K3 (IntAct/BioGRID/HPRD) [PMID 12392720, 25241761]; MAP4K5 (BioGRID) [PMID 33957083]; MAP7 (BioGRID) [PMID 33957083]; MAPK7 (IntAct) [PMID 31980649]; MAPK8IP2 (IntAct) [PMID 32814053]; MAPRE1 (IntAct/BioGRID) [PMID 23455922, 26496610, 29162697, 35271311]; MAPT (IntAct/BioGRID) [PMID 9546672, 9771888, 10090741, 10840038, 12435421, 17045592 and 4 more]; MARCKS (BioGRID) [PMID 22863883].
PRKACA interacts with MARCKSL1 (BioGRID) [PMID 33957083]; MARK2 (BioGRID) [PMID 33957083]; MARK3 (BioGRID) [PMID 33957083]; MAST3 (BioGRID) [PMID 33957083]; MAVS (BioGRID) [PMID 28934360]; MBP (HPRD) [PMID 2413024]; MC4R (HPRD) [PMID 12639913]; MEF2D (BioGRID) [PMID 18299387]; MEP1B (HPRD) [PMID 8939981]; MGMT (BioGRID/HPRD) [PMID 10667577]; MICALL1 (BioGRID) [PMID 33957083]; MIP (HPRD) [PMID 2176601]; MOV10 (BioGRID) [PMID 22658674]; MTCH2 (BioGRID) [PMID 32877691]; NAPA (IntAct) [PMID 28877994]; NAPG (IntAct) [PMID 28877994]; NASP (BioGRID) [PMID 22863883]; NBR1 (BioGRID) [PMID 33545068]; NCL (BioGRID) [PMID 35831314]; NCS1 (BioGRID) [PMID 35271311]; NDRG1 (HPRD) [PMID 17220478]; NEFM (BioGRID) [PMID 28634551]; NFAT5 (BioGRID) [PMID 12482947]; NFKB1 (HPRD) [PMID 12947093]; NFKBIA (IntAct) [PMID 15637292, 19531803].
PRKACA interacts with NHERF2 (HPRD) [PMID 12954600]; NIN (BioGRID/HPRD) [PMID 12927815]; NMT1 (BIND) [PMID 10734119]; NOLC1 (HPRD) [PMID 12167624]; NOS1 (HPRD) [PMID 10400690]; NOXA1 (BioGRID) [PMID 20110267]; NPR1 (BIND) [PMID 10581150]; NPRL2 (HPRD) [PMID 12950172]; NR3C1 (HPRD) [PMID 11027313]; NRBP1 (BioGRID) [PMID 33957083]; NSFL1C (BioGRID) [PMID 30783609]; NUAK1 (IntAct/BioGRID) [PMID 32707033]; NUP35 (BioGRID) [PMID 32344865]; NUP85 (HPRD) [PMID 10753751]; NXF1 (BioGRID) [PMID 22658674]; NXPE4 (IntAct/BioGRID) [PMID 23455922]; OCIAD1 (BioGRID) [PMID 32877691]; OCLN (BioGRID) [PMID 33957083]; PABPC1 (BioGRID) [PMID 24981860, 35271311, 35831314]; PALM2AKAP2 (IntAct/BioGRID) [PMID 23455922, 32707033, 33957083, 35271311]; PARD3 (BioGRID) [PMID 33957083]; PARK7 (BioGRID) [PMID 31353306]; PCSK7 (IntAct) [PMID 32814053]; PDC (HPRD) [PMID 2394752]; PDE3A (BioGRID) [PMID 17124499].
PRKACA interacts with PDE3B (HPRD) [PMID 8626720]; PDE4B (HPRD) [PMID 12441002]; PDE4D (IntAct/BioGRID/HPRD) [PMID 8663227, 9639573, 20196770, 20664520]; PDE4DIP (IntAct/BioGRID) [PMID 23455922, 29162697, 32707033, 35271311]; PDE7A (IntAct/BioGRID) [PMID 32707033, 33957083, 35271311]; PDPK1 (BioGRID/HPRD) [PMID 10698939]; PDZD8 (BioGRID) [PMID 33957083]; PFKFB1 (BioGRID) [PMID 15896703]; PFKFB2 (HPRD) [PMID 12853467]; PGRMC1 (BioGRID) [PMID 33957083]; PHGDH (IntAct) [PMID 28877994]; PHKA1 (HPRD) [PMID 2108025]; PHOX2A (HPRD) [PMID 9341190]; PIK3R1 (IntAct) [PMID 32814053]; PIK3R2 (BioGRID) [PMID 33957083]; PIM1 (IntAct) [PMID 30017192]; PINK1 (BioGRID) [PMID 30783609]; PKHD1 (BioGRID) [PMID 33957083]; PKIA (BIND/IntAct/BioGRID/HPRD) [PMID 8027074, 14998327, 32707033, 35271311]; PKIB (IntAct/BioGRID) [PMID 32296183]; PKIG (IntAct/BioGRID) [PMID 17353931, 32707033]; PLEKHA4 (BioGRID) [PMID 31091453]; PLEKHA5 (BioGRID) [PMID 33957083]; PLEKHA7 (IntAct) [PMID 28877994]; PLIN1 (HPRD) [PMID 11751901].
PRKACA interacts with PLN (HPRD) [PMID 3759968]; PLPP1 (IntAct) [PMID 32814053]; PLS3 (BioGRID) [PMID 35831314]; PNP (IntAct) [PMID 32814053]; POC5 (IntAct/BioGRID) [PMID 26638075]; POU2F1 (BioGRID) [PMID 1684878]; PPFIBP1 (BioGRID) [PMID 33957083]; PPIL3 (BioGRID) [PMID 33957083]; PPP1CA (BioGRID) [PMID 35831314]; PPP1R10 (BioGRID) [PMID 12574161]; PPP1R17 (HPRD) [PMID 10051666]; PPP1R1B (HPRD) [PMID 10604473]; PPP1R8 (BioGRID/HPRD) [PMID 9407077]; PPP1R9B (BioGRID/HPRD) [PMID 12417592, 28634551]; PRKACB (IntAct/BioGRID) [PMID 22939629, 23455922, 24981860, 28514442, 32707033, 33957083 and 2 more]; PRKACG (IntAct/BioGRID) [PMID 23455922, 33961781]; PRKAR1A (IntAct/DIP/BioGRID/HPRD) [PMID 9405392, 15655353, 16376338, 16387847, 17353931, 21614075 and 13 more]; PRKAR1B (IntAct/BioGRID) [PMID 23455922, 24605759, 32296183, 32707033, 33957083, 33961781 and 1 more]; PRKAR2A (IntAct/BioGRID/HPRD) [PMID 11696326, 23455922, 24605759, 24981860, 26344197, 32707033 and 4 more]; PRKAR2B (IntAct/DIP/BioGRID) [PMID 17148597, 21795691, 23455922, 24605759, 24981860, 25477193 and 10 more]; PRKCZ (IntAct) [PMID 31980649]; PRKN (BioGRID) [PMID 35256949]; PSEN1 (HPRD) [PMID 14576165]; PSMD11 (BioGRID) [PMID 26669444]; PSMD2 (IntAct) [PMID 32814053].
PRKACA interacts with PTBP1 (HPRD) [PMID 12851456]; PTGES3L-AARSD1 (BioGRID) [PMID 22863883]; PTN (IntAct) [PMID 32814053]; PTPN12 (HPRD) [PMID 7520867]; PTPN13 (HPRD) [PMID 15371306]; PTPN7 (BioGRID/HPRD) [PMID 10559944, 14613483]; PTPRR (HPRD) [PMID 10601328]; R3HCC1L (BioGRID) [PMID 33957083]; RAB8A (IntAct) [PMID 32227113]; RAC1 (BioGRID) [PMID 31871319]; RAF1 (HPRD) [PMID 11971957]; RANBP9 (IntAct/BioGRID) [PMID 20936779]; RAP1A (HPRD) [PMID 9867809]; RAP1B (HPRD) [PMID 12089143]; RAP1GAP (HPRD) [PMID 1406653]; RASAL2 (BioGRID) [PMID 33957083]; RASGRF1 (HPRD) [PMID 12538592]; RASGRP3 (BioGRID) [PMID 15213298]; RDX (BioGRID) [PMID 35831314]; RECQL4 (BioGRID) [PMID 29229926]; RELA (IntAct/BioGRID/HPRD) [PMID 9150141, 9660950, 12628924, 18178962, 20133937]; RGS10 (HPRD) [PMID 11443111]; RGS13 (BioGRID) [PMID 20974683]; RGS14 (HPRD) [PMID 12534294]; RHBDD2 (IntAct) [PMID 32814053].
PRKACA interacts with RHOA (BioGRID/HPRD) [PMID 12654918, 31871319]; RHOC (BioGRID) [PMID 31871319]; RHOF (BioGRID) [PMID 31871319]; RHOH (BioGRID) [PMID 31871319]; RHOJ (BioGRID) [PMID 31871319]; RHOT2 (BioGRID) [PMID 32877691]; RHOU (BioGRID) [PMID 31871319]; RIGI (BioGRID) [PMID 32513696]; RMDN3 (BioGRID) [PMID 32877691]; ROR2 (BioGRID) [PMID 33957083]; RPA2 (BioGRID) [PMID 22863883]; RPE (BioGRID) [PMID 26344197]; RPL37A (IntAct) [PMID 32814053]; RPN1 (IntAct) [PMID 28877994]; RPRD1B (IntAct) [PMID 28877994]; RPSA (IntAct) [PMID 28877994]; RRAD (BioGRID/HPRD) [PMID 7876254, 9677319]; RRBP1 (IntAct) [PMID 28877994]; RSBN1 (HPRD) [PMID 14724137]; RSPRY1 (IntAct) [PMID 28877994]; RXFP1 (IntAct) [PMID 20664520]; RYBP (IntAct) [PMID 34316702]; RYR1 (HPRD) [PMID 8380342]; RYR2 (IntAct/BioGRID/HPRD) [PMID 10830164]; S100B (IntAct) [PMID 32814053].
PRKACA interacts with SAFB (IntAct) [PMID 28877994]; SBF1 (BioGRID) [PMID 25659891, 27880917, 33957083]; SDC4 (IntAct) [PMID 28877994]; SEC13 (IntAct) [PMID 28877994]; SEC23A (IntAct) [PMID 28877994]; SEC23B (IntAct) [PMID 28877994]; SEC24C (IntAct) [PMID 28877994]; SEH1L (IntAct) [PMID 28877994]; SEMA7A (IntAct) [PMID 28877994]; SEPHS1 (IntAct) [PMID 28877994]; SEPTIN2 (IntAct) [PMID 28877994]; SEPTIN7 (IntAct) [PMID 28877994]; SERPINH1 (IntAct) [PMID 28877994]; SET (IntAct) [PMID 28877994]; SETD1A (IntAct) [PMID 28877994]; SF1 (IntAct) [PMID 28877994]; SFPQ (IntAct) [PMID 28877994]; SGF29 (IntAct) [PMID 28877994]; SGTA (IntAct) [PMID 28877994]; SH3GL1 (IntAct/BioGRID) [PMID 22863883, 28877994]; SH3GLB1 (BioGRID) [PMID 22863883]; SH3KBP1 (IntAct) [PMID 28877994]; SHKBP1 (IntAct) [PMID 28877994]; SI (HPRD) [PMID 8521865]; SIGMAR1 (IntAct) [PMID 32814053].
PRKACA interacts with SIK1 (BioGRID) [PMID 23256157]; SIK2 (BioGRID) [PMID 33957083]; SIK3 (IntAct/BioGRID) [PMID 20936779, 33957083]; SIPA1L3 (IntAct) [PMID 28877994]; SLBP (IntAct) [PMID 28877994]; SLC12A2 (BioGRID) [PMID 33957083]; SLC2A2 (HPRD) [PMID 8626492]; SLC4A4 (HPRD) [PMID 11744745]; SLC4A7 (BioGRID) [PMID 33957083]; SLC6A8 (BioGRID) [PMID 33957083]; SLTM (IntAct/BioGRID) [PMID 30021884]; SLU7 (BioGRID) [PMID 33957083]; SMAD3 (IntAct) [PMID 32814053]; SMCR8 (BioGRID) [PMID 33957083]; SMN1 (IntAct) [PMID 28877994]; SMN2 (IntAct) [PMID 28877994]; SMTN (IntAct) [PMID 28877994]; SNAP23 (BioGRID) [PMID 33957083]; SNAP25 (HPRD) [PMID 12459461]; SNAPIN (HPRD) [PMID 11283605]; SNPH (BioGRID) [PMID 14985338]; SNRNP35 (IntAct) [PMID 32814053]; SNRNP70 (IntAct) [PMID 28877994]; SNTB1 (BioGRID) [PMID 33957083]; SNW1 (IntAct) [PMID 28877994].
PRKACA interacts with SNX6 (BioGRID) [PMID 33957083]; SNX9 (IntAct) [PMID 28877994]; SORBS1 (IntAct) [PMID 28877994]; SORBS2 (IntAct) [PMID 28877994]; SORBS3 (IntAct) [PMID 16483316]; SP6 (IntAct) [PMID 32814053]; SPINT1 (IntAct) [PMID 28877994]; SPTAN1 (IntAct) [PMID 28877994]; SPTBN1 (IntAct/HPRD) [PMID 17088250, 28877994]; SQSTM1 (IntAct/BioGRID) [PMID 28877994, 33545068]; SRC (IntAct/HPRD) [PMID 15546918, 28877994]; SRP14 (BioGRID) [PMID 33957083]; SRRM2 (IntAct) [PMID 28877994]; SRRT (IntAct) [PMID 28877994]; SRSF7 (IntAct) [PMID 22677170]; SSR1 (IntAct) [PMID 28877994]; STEAP3 (BioGRID) [PMID 33957083]; STK11 (HPRD) [PMID 11297520]; STMN1 (BioGRID/HPRD) [PMID 8325880, 8376365]; STMN2 (HPRD) [PMID 9525956]; STOML2 (IntAct/BioGRID) [PMID 28877994, 33957083]; STON2 (IntAct) [PMID 28877994]; STUB1 (IntAct/BioGRID) [PMID 31189917, 32814053]; STX7 (BioGRID) [PMID 33957083]; SYN1 (HPRD) [PMID 10571231].
PRKACA interacts with SYN2 (HPRD) [PMID 10571231]; TH (HPRD) [PMID 2874140]; THOP1 (HPRD) [PMID 10969067]; TIPARP (BioGRID) [PMID 35439318]; TMEM231 (BioGRID) [PMID 33957083]; TNIK (BioGRID) [PMID 33957083]; TNP1 (BioGRID) [PMID 9837753]; TNP2 (BioGRID) [PMID 9837753]; TOM1 (IntAct) [PMID 32814053]; TOMM22 (IntAct/BioGRID) [PMID 29568061]; TOP3B (BioGRID) [PMID 33957083]; TOR1AIP1 (BioGRID) [PMID 33957083]; TP73 (BioGRID) [PMID 22340593]; TPD52 (BioGRID) [PMID 22863883]; TPH1 (HPRD) [PMID 9109552]; TPR (BioGRID) [PMID 24938596]; TRAF3IP3 (IntAct) [PMID 32814053]; TRIM55 (IntAct/BioGRID) [PMID 31391242]; TRIM63 (IntAct/BioGRID) [PMID 31391242]; TRIM67 (BioGRID) [PMID 36215168]; TRIP10 (BioGRID) [PMID 15047863]; TRMT10A (BioGRID) [PMID 22863883]; TSC22D4 (BioGRID) [PMID 33957083]; TUBG1 (IntAct/BioGRID) [PMID 26496610]; UBE2N (IntAct/BioGRID) [PMID 27173435].
PRKACA interacts with UBE3A (BioGRID) [PMID 28835500, 35368029]; UBQLN2 (BioGRID) [PMID 22863883]; UBXN4 (BioGRID) [PMID 33957083]; UFD1 (BioGRID) [PMID 31477623]; UGDH (BioGRID) [PMID 22863883]; UHRF1 (BioGRID) [PMID 15178447]; UNC119B (BioGRID) [PMID 33957083]; USO1 (BioGRID) [PMID 22792062]; USP20 (BioGRID) [PMID 25666616]; USP22 (IntAct/BioGRID) [PMID 32707033]; USP25 (IntAct) [PMID 32814053]; USP49 (IntAct/BioGRID) [PMID 19615732]; VANGL1 (BioGRID) [PMID 33957083]; VANGL2 (BioGRID) [PMID 33957083]; VAPA (IntAct/BioGRID) [PMID 23455922, 32707033, 33961781, 35271311]; VAPB (IntAct/BioGRID) [PMID 23455922, 32707033, 33957083, 33961781, 35271311]; VASP (HPRD) [PMID 8182057]; VCF1 (IntAct) [PMID 32814053]; VDAC1 (BioGRID) [PMID 35271311]; VDAC2 (BioGRID) [PMID 35271311]; VDAC3 (BioGRID) [PMID 35271311]; VIM (HPRD) [PMID 2500966]; VPS29 (IntAct) [PMID 32814053]; VRK2 (BioGRID) [PMID 33957083]; VTN (BioGRID/HPRD) [PMID 1706595, 9030777].
PRKACA interacts with WASF1 (BioGRID) [PMID 10970852]; WASF2 (IntAct) [PMID 16483316]; WDR41 (BioGRID) [PMID 33957083]; WT1 (HPRD) [PMID 9366517]; XPO1 (BioGRID) [PMID 26673895]; YWHAE (BioGRID) [PMID 35271311]; YWHAZ (IntAct/BioGRID) [PMID 16376338, 35271311]; ZDHHC5 (IntAct) [PMID 31402609]; ZNF724 (BioGRID) [PMID 35271311].
PRKACA is in a complex with AKAP12 (CORUM) [PMID 16642035]; AKAP9 (CORUM) [PMID 11799244]; KCNQ1 (CORUM) [PMID 11799244]; PDE4D (CORUM) [PMID 16642035]; PPP1CA (CORUM) [PMID 11799244]; PRKAR2A (CORUM) [PMID 11799244, 15023366].